# tricellular tight junction assembly

Organism: Xenopus laevis
Source: Gene Ontology annotations
Aspect: biological process
Evidence codes: ISS sequence or structural similarity

The aggregation, arrangement and bonding together of a set of components to form a tricellular tight junction.

Genes annotated directly (1):
- ildr1.L (immunoglobulin-like domain containing receptor 1 L homeolog): acts upstream of or within, ISS

Identifier: GO:1904274
Synonyms: tricellular tight junction formation
Parent terms: is a tight junction assembly
